Organism: Homo sapiens
Source: Comparative Toxicogenomics Database

Marker or mechanism genes (4):
- SLC34A1 (solute carrier family 34 member 1): PMID 9560283
- CYP24A1 (cytochrome P450 family 24 subfamily A member 1): PMID 22337913
- PTH (parathyroid hormone): PMID 17164314
- POMC (proopiomelanocortin): PMID 1324751, 3017235

Disease: Hypercalciuria
Identifier: MESH:D053565
